Regulon: NAM binding targets
Species: Arabidopsis thaliana
Database: Plant Cistrome DAP-seq (O'Malley et al. 2016)
Family: NAC
Product: NAC (No Apical Meristem) domain transcriptional regulator superfamily protein
GEO sample: GSM1925586
Assay: DAP-seq on PCR-amplified, unmethylated leaf genomic DNA
Peaks: 2777
Target rule: peak summit from 1,000 bp upstream to 200 bp downstream of the gene start

Genes with a peak near their start (1047):
AACT1, ABA2, ABAP1, ABC4, ABCA6, ABCB17, ABCB3, ABCC2, ABCF1, ABCG35, ACD1, ACHT2, AFB4, AGAL1, AGL41, AGL51, AGL71, AGL75, AGL83, AGO9, AGP3, AHBP-1B, AIG1, AKR4C8, ALD1,
ALDH10A9, ALDH3F1, ALDH7B4, AMY1, ANAC087, ANNAT4, AO4, AOX1B, AP4.3A, APC1, APC11, APG10, APK2A, APO1, APP1, APX3, ARA7, ARI10, ARI9, ARO4, ASA1, ASHH3, ASML2, AT1G01453, AT1G03670,
AT1G04360, AT1G04778, AT1G04960, AT1G04970, AT1G05340, AT1G06923, AT1G06930, AT1G07040, AT1G07120, AT1G08125, AT1G09290, AT1G10340, AT1G10440, AT1G11850, AT1G11860, AT1G12050, AT1G12960, AT1G14730, AT1G15450, AT1G15670, AT1G15900, AT1G16100, AT1G16560, AT1G19010, AT1G19200,
AT1G19310, AT1G19320, AT1G19330, AT1G19340, AT1G21000, AT1G21140, AT1G21350, AT1G21520, AT1G22190, AT1G22660, AT1G23040, AT1G23340, AT1G23560, AT1G24200, AT1G25530, AT1G26450, AT1G26650, AT1G26916, AT1G26921, AT1G27700, AT1G28040, AT1G28281, AT1G28304, AT1G28695, AT1G28700,
AT1G29100, AT1G29110, AT1G29960, AT1G30750, AT1G30910, AT1G30925, AT1G31550, AT1G31790, AT1G31950, AT1G32140, AT1G33010, AT1G33020, AT1G34060, AT1G35490, AT1G36925, AT1G42980, AT1G43010, AT1G46840, AT1G47610, AT1G47800, AT1G48070, AT1G48080, AT1G49032, AT1G49680, AT1G49740,
AT1G49975, AT1G50070, AT1G50450, AT1G50870, AT1G51000, AT1G51030, AT1G51035, AT1G51860, AT1G52550, AT1G52780, AT1G52820, AT1G53560, AT1G54110, AT1G54290, AT1G54300, AT1G55210, AT1G55240, AT1G55280, AT1G55690, AT1G55800, AT1G56690, AT1G58037, AT1G58050, AT1G58055, AT1G59453,
AT1G60370, AT1G60505, AT1G61420, AT1G61470, AT1G61960, AT1G62070, AT1G62530, AT1G62820, AT1G64800, AT1G64830, AT1G64840, AT1G65130, AT1G65140, AT1G65550, AT1G65720, AT1G66130, AT1G67238, AT1G67530, AT1G67855, AT1G67860, AT1G67910, AT1G67920, AT1G68240, AT1G68620, AT1G68920,
AT1G69470, AT1G70380, AT1G71150, AT1G71170, AT1G71240, AT1G71470, AT1G72800, AT1G73875, AT1G73980, AT1G75090, AT1G76010, AT1G76020, AT1G76360, AT1G77420, AT1G77770, AT1G77910, AT1G78060, AT1G78520, AT1G78820, AT1G78850, AT1G80150, AT1G80230, AT1G80580, AT1G80720, AT2G01010,
AT2G01023, AT2G02410, AT2G03380, AT2G03850, AT2G04050, AT2G08986, AT2G10450, AT2G12475, AT2G13273, AT2G14000, AT2G14288, AT2G15220, AT2G15910, AT2G16210, AT2G16530, AT2G16586, AT2G18193, AT2G18330, AT2G18590, AT2G18860, AT2G18980, AT2G19410, AT2G20030, AT2G21230, AT2G22420,
AT2G23450, AT2G23790, AT2G24550, AT2G25780, AT2G26692, AT2G26800, AT2G27630, AT2G27720, AT2G27950, AT2G29340, AT2G29370, AT2G32050, AT2G33890, AT2G35612, AT2G35730, AT2G35742, AT2G35744, AT2G35747, AT2G35750, AT2G36430, AT2G37150, AT2G37160, AT2G37670, AT2G38350, AT2G38410,
AT2G38420, AT2G39320, AT2G39650, AT2G40205, AT2G40250, AT2G40450, AT2G40820, AT2G41170, AT2G41231, AT2G41380, AT2G41480, AT2G42180, AT2G42190, AT2G42290, AT2G42300, AT2G42520, AT2G43018, AT2G43137, AT2G43138, AT2G43139, AT2G43340, AT2G43610, AT2G43960, AT2G44130, AT2G44140,
AT2G46170, AT2G47890, AT3G01190, AT3G01202, AT3G01820, AT3G01830, AT3G03290, AT3G03890, AT3G04180, AT3G04181, AT3G04250, AT3G04330, AT3G05350, AT3G05390, AT3G05400, AT3G05860, AT3G05932, AT3G06780, AT3G08670, AT3G08762, AT3G08980, AT3G09162, AT3G09505, AT3G09570, AT3G09850,
AT3G09860, AT3G09950, AT3G09960, AT3G10290, AT3G10300, AT3G10580, AT3G10815, AT3G10820, AT3G11150, AT3G11385, AT3G11395, AT3G11590, AT3G11600, AT3G12020, AT3G12440, AT3G12540, AT3G13010, AT3G13070, AT3G13845, AT3G14250, AT3G14855, AT3G15357, AT3G15770, AT3G15830, AT3G15909,
AT3G15910, AT3G16510, AT3G16560, AT3G16840, AT3G16895, AT3G16900, AT3G17900, AT3G18815, AT3G19460, AT3G19530, AT3G19615, AT3G20200, AT3G20220, AT3G21320, AT3G21338, AT3G21781, AT3G21790, AT3G22345, AT3G22910, AT3G23245, AT3G24200, AT3G25260, AT3G25795, AT3G26250, AT3G26612,
AT3G27090, AT3G27110, AT3G27416, AT3G27420, AT3G27860, AT3G28510, AT3G28950, AT3G29000, AT3G29010, AT3G29190, AT3G29195, AT3G32040, AT3G42148, AT3G43220, AT3G43250, AT3G43750, AT3G44006, AT3G45220, AT3G45252, AT3G45730, AT3G46210, AT3G46220, AT3G46420, AT3G46720, AT3G47380,
AT3G48209, AT3G48275, AT3G48450, AT3G48760, AT3G49055, AT3G49270, AT3G49307, AT3G49725, AT3G50430, AT3G50650, AT3G50651, AT3G50665, AT3G50690, AT3G50751, AT3G50910, AT3G51320, AT3G51325, AT3G51360, AT3G51390, AT3G52680, AT3G52920, AT3G53840, AT3G53940, AT3G56140, AT3G56250,
AT3G56320, AT3G56350, AT3G56360, AT3G57540, AT3G57700, AT3G57710, AT3G57720, AT3G58020, AT3G58210, AT3G58250, AT3G58440, AT3G58450, AT3G58820, AT3G58877, AT3G59120, AT3G59270, AT3G59300, AT3G59765, AT3G60110, AT3G60450, AT3G60480, AT3G60490, AT3G60670, AT3G60910, AT3G61930,
AT3G62640, AT3G62650, AT3G63290, AT4G00090, AT4G00200, AT4G00530, AT4G00700, AT4G00893, AT4G00895, AT4G00975, AT4G01023, AT4G01130, AT4G01140, AT4G01935, AT4G01985, AT4G02190, AT4G02230, AT4G03290, AT4G04957, AT4G05240, AT4G05380, AT4G05540, AT4G08460, AT4G09100, AT4G09300,
AT4G09440, AT4G09970, AT4G10080, AT4G10400, AT4G10507, AT4G11175, AT4G11560, AT4G11570, AT4G11730, AT4G11910, AT4G12580, AT4G12731, AT4G12735, AT4G12950, AT4G13110, AT4G13180, AT4G13500, AT4G13530, AT4G14100, AT4G14342, AT4G14345, AT4G15040, AT4G15240, AT4G15955, AT4G16146,
AT4G16720, AT4G16745, AT4G16830, AT4G17240, AT4G17245, AT4G17420, AT4G17580, AT4G17650, AT4G17790, AT4G18425, AT4G19220, AT4G19410, AT4G19520, AT4G20210, AT4G20800, AT4G20930, AT4G21445, AT4G22592, AT4G23103, AT4G23330, AT4G24350, AT4G25390, AT4G26370, AT4G26375, AT4G26380,
AT4G26582, AT4G26830, AT4G27020, AT4G29560, AT4G29570, AT4G29580, AT4G30150, AT4G30240, AT4G30310, AT4G30872, AT4G31320, AT4G31460, AT4G31520, AT4G31530, AT4G31960, AT4G33150, AT4G33860, AT4G34380, AT4G34930, AT4G34950, AT4G35589, AT4G35670, AT4G35820, AT4G36052, AT4G36230,
AT4G36700, AT4G37409, AT4G37810, AT4G38250, AT4G39670, AT4G39680, AT5G01030, AT5G01215, AT5G01780, AT5G01880, AT5G01890, AT5G02960, AT5G02970, AT5G03820, AT5G03830, AT5G03870, AT5G03944, AT5G04250, AT5G04710, AT5G04760, AT5G05250, AT5G05330, AT5G05750, AT5G05790, AT5G05795,
AT5G05910, AT5G07600, AT5G07610, AT5G08391, AT5G08720, AT5G10340, AT5G10650, AT5G10660, AT5G10946, AT5G11620, AT5G11660, AT5G12270, AT5G13760, AT5G14850, AT5G14860, AT5G14890, AT5G14940, AT5G14990, AT5G15190, AT5G15570, AT5G16360, AT5G16920, AT5G17233, AT5G17350, AT5G18320,
AT5G18362, AT5G18910, AT5G18920, AT5G19860, AT5G19930, AT5G22340, AT5G22788, AT5G22850, AT5G22860, AT5G23750, AT5G24355, AT5G24570, AT5G24650, AT5G24879, AT5G24880, AT5G25430, AT5G25600, AT5G26130, AT5G26622, AT5G35610, AT5G36160, AT5G37000, AT5G37220, AT5G37320, AT5G38810,
AT5G39480, AT5G39940, AT5G41190, AT5G41810, AT5G42050, AT5G42070, AT5G42570, AT5G42905, AT5G42940, AT5G43180, AT5G43450, AT5G44260, AT5G44375, AT5G44630, AT5G44960, AT5G45200, AT5G46105, AT5G46490, AT5G46780, AT5G49280, AT5G49334, AT5G49600, AT5G49690, AT5G50130, AT5G50890,
AT5G51260, AT5G51795, AT5G51880, AT5G52180, AT5G52270, AT5G53440, AT5G53920, AT5G54130, AT5G54820, AT5G54865, AT5G54870, AT5G55950, AT5G56975, AT5G57040, AT5G57460, AT5G57610, AT5G59390, AT5G60070, AT5G60350, AT5G62620, AT5G64160, AT5G65166, AT5G65205, AT5G65207, AT5G65820,
AT5G65860, AT5G65990, AT5G67200, AT5G67385, AT5G67430, AT5G67540, ATBETAFRUCT4, ATG8B, ATMYC1, ATSAC1B, AVA-P2, BAT5, BCA6, BCAT-2, BCS1, BES1, BETAG4, BG1, BG3, BGAL4, BGLU11, BGLU34, BGLU35, BGLU46, bHLH093,
BHLH100, BHLH101, bHLH121, BIN4, BIR6, BLH3, BOR5, BPA1, BPS1, BRCC36A, BRH1, BTS, bZIP68, CAF1, CAX7, CBF4, CBSX3, CCH, CDA1, CDEF1, CDG1, CDKC;1, CDL1, CEP1, CGL1,
CHI, chr31, CID13, CIPK17, CIPK19, CIPK8, CKL13, CLE9, CLPR4, CPT, CRK13, CRK36, CRK40, CRR41, CYP702A3, CYP710A1, CYP711A1, CYP714A1, CYP71A13, CYP72A7, CYP76C2, CYP76G1, CYP86C2, CYP97A3, DABB1,
DBE1, DELTA-OAT, DELTA-VPE, DES-1-LIKE, DFB, DOGT1, EDA12, EIR1, ELF5A-3, EMB1030, emb1379, EMB1674, EMB2279, emb2742, EMS1, Erv1, ESP4, EXO70C2, EXO70H3, EXPA16, FAD6, FADA, FAR6, FBS3, FBW2,
FDM1, FH8, FIS2, FKBP53, FKF1, FLA10, FLS5, FRA3, FRK1, FRU, ftsh3, FTSH8, G3Pp1, GAD5, GAMMA-VPE, GAMT1, GATA23, GAUT14, GBF2, GGP3, GGPS2, GH9B15, GLP5, GLR2.5, GLTP1,
GLYI7, GolS5, GOX1, GP ALPHA 1, GPAT5, GPX2, GRP19, GSO1, GSTU7, GTE2, GUN1, HA4, HA8, HAI1, HDG8, HEMB1, hemf2, HEXO2, HGO, HIR2, HO4, HR4, HSFB4, HTB11, HXK2,
HYR1, IAA13, IAA34, ICK1, ILL5, INO, IQD20, IRE1-1, IVD, JASON, KCS12, KCS7, KLCR1, KNAT6, LAC5, LAS1, LBD22, LCR54, LFY, LSH4, LTP, MAP1B, MC9, MEB1, MEE13,
MEE48, MGL, MGT3, MIOX2, MIR156d, MIR159b, MIR162a, MIR164a, MIR822, MIR824, MIR843, MKK3, MLP-300B, MSL2, MSS1, MYB122, MYB16, MYB49, MYB85, NAC003, NAC041, NAC042, NAC048, NAC052, NAC053,
NAC058, NAC070, NAC084, NAC095, NAC100, NAC3, NAC6, NAT8, NDB2, NET2C, NF-YB12, NF-YB6, NFD4, NFD5, NHD1, NHL25, NHX8, NIP1;2, NOGC1, NOXY2, NPC4, NQR, NRPD1A, NRPD1B, NRT1.8,
NTL9, NUDT10, NUDX13, OBP4, OFP17, OFP4, ORG1, OSM34, p24beta2, PAE2, PAH1, PAL1, PAO2, PAP1, PAP17, PAP29, PD1, PDE345, PDF2.1, PDLP8, PE11, PERK14, PERK6, PHOS32, PHT1;3,
PHT4;6, PIMT1, PIP3, PIPK11, PIRL3, PLA2-BETA, PLL5, PMR5, POR C, PPAN, PRA1.A3, PRK, PROPEP5, PRR2, PSAH-1, PSB29, PSF2, PSY, PUP1, PUT1, PWD, PWP2, PYD1, PYL7, PYR6,
QWRF3, RABE1c, RALFL19, RBP1, RCAR1, RCI2A, RD19, RD2, RD21A, RDUF1, RECA3, RFC1, RGL1, RKF3, RLK4, RLM1, RLP30, RLP50, RLP9, RNS1, ROP1, ROPGEF10, ROPGEF7, ROPGEF9, RPL18,
RPN12b, RPS15AD, RR13, RSW10, RTFL10, RTFL5, SAG21, SAP10, SAP7, SBT3.3, SCL1, SCPL34, SCRL25, SCRL27, SDR4, SEC, SEC1B, SERAT2;1, SGR2, SHB1, SHH1, SHN1, SIGE, SIP1, SK13,
SK19, SK42, SKIP1, SKS2, SmD3, SMT3, SNL6, SOL1, SOT12, SPPA, SPPL2, SPPL5, SPS3F, STN1, STN7, STR18, SULTR4;1, SUMO1, SUS3, SWEET2, SWN, SYP21, SYTD, TCH2, THAS1,
THO7, TIFY10B, TKPR2, TOPP9, TPPG, TPR7, TPS02, TPS10, TRH1, TRM27, TRM5, TRX2, TSD2, TTL4, U3D, UGLYAH, UGT73B4, UGT76C1, UGT85A7, UGT88A1, UMAMIT45, UNE1, UXS3, VAB1, VIP1,
VIP4, VPS25, WAG1, WAK5, WAVE2, WDL1, WIN2, WOX10, WRKY75, XERO1, XRCC2, XTH19, XTH24, XTR6, XYL4, XYP1, YLS2, YSL2, YSL7, YUC7, ZKT, ZPR1
